Organism: Homo sapiens
Source: Alliance of Genome Resources disease annotations
Evidence codes: IAGP association of genotype and phenotype; IEA electronic annotation

Associated genes (2):
- BMP2 (bone morphogenetic protein 2): implicated, IAGP
- HFE (homeostatic iron regulator): implicated, IAGP | implicated via orthology, IEA based on Hfe (Mmu)

Disease: hemochromatosis type 1
A hemochromatosis that has material basis in homozygous or compound heterozygous mutation in the HFE gene on chromosome 6p22.
Identifier: DOID:0111029
Synonyms: hereditary hemochromatosis type 1; HFE1; HFE-RELATED CONDITION; symptomatic form of classic hemochromatosis; symptomatic form of hemochromatosis type 1; symptomatic form of HFE-related hereditary hemochromatosis
Parent terms: is a hemochromatosis
